microRNA set: sodium channel inhibitor activity (GO:0019871)
Species: Homo sapiens
Database: miEAA, GO Annotations indirect mature

microRNAs (108):
- hsa-miR-4487
- hsa-miR-3160-3p
- hsa-miR-124-3p
- hsa-miR-4755-3p
- hsa-miR-1343-5p
- hsa-miR-5186
- hsa-miR-30a-5p
- hsa-miR-665
- hsa-miR-6864-5p
- hsa-miR-6501-5p
- hsa-miR-5011-5p
- hsa-miR-500b-3p
- hsa-miR-4257
- hsa-miR-1910-3p
- hsa-miR-484
- hsa-miR-3126-5p
- hsa-miR-24-3p
- hsa-miR-6797-5p
- hsa-miR-3175
- hsa-miR-6086
- hsa-miR-4802-5p
- hsa-miR-5586-3p
- hsa-miR-744-3p
- hsa-miR-656-3p
- hsa-miR-367-5p
- hsa-miR-3612
- hsa-miR-4700-5p
- hsa-miR-6504-3p
- hsa-miR-6764-5p
- hsa-miR-6807-5p
- hsa-let-7b-5p
- hsa-miR-1296-5p
- hsa-miR-6852-5p
- hsa-miR-650
- hsa-miR-8089
- hsa-miR-7851-3p
- hsa-miR-6785-3p
- hsa-miR-6801-3p
- hsa-miR-7107-5p
- hsa-miR-193a-5p
- hsa-miR-6763-5p
- hsa-miR-136-3p
- hsa-miR-4632-3p
- hsa-miR-6856-5p
- hsa-miR-1249-5p
- hsa-miR-3976
- hsa-miR-4537
- hsa-miR-296-3p
- hsa-miR-6873-5p
- hsa-miR-4710
- hsa-miR-192-5p
- hsa-miR-335-5p
- hsa-miR-205-3p
- hsa-miR-376c-3p
- hsa-miR-6499-3p
- hsa-miR-759
- hsa-miR-939-5p
- hsa-miR-1182
- hsa-miR-6810-3p
- hsa-miR-185-5p
- hsa-miR-3174
- hsa-miR-6511a-5p
- hsa-miR-1208
- hsa-miR-1304-3p
- hsa-miR-6515-5p
- hsa-miR-6846-3p
- hsa-miR-3924
- hsa-miR-1912-3p
- hsa-miR-6752-3p
- hsa-miR-558
- hsa-miR-6760-3p
- hsa-miR-93-3p
- hsa-miR-4786-3p
- hsa-miR-455-3p
- hsa-miR-4721
- hsa-miR-30c-5p
- hsa-miR-4446-3p
- hsa-miR-1228-3p
- hsa-miR-1303
- hsa-miR-3150a-3p
- hsa-miR-6882-5p
- hsa-miR-423-5p
- hsa-miR-6758-5p
- hsa-let-7a-5p
- hsa-miR-7845-5p
- hsa-miR-7843-3p
- hsa-miR-1915-3p
- hsa-miR-190a-3p
- hsa-miR-4656
- hsa-miR-7106-5p
- hsa-miR-1295b-5p
- hsa-miR-590-3p
- hsa-miR-215-5p
- hsa-miR-210-3p
- hsa-miR-6875-5p
- hsa-miR-7-5p
- hsa-miR-6516-5p
- hsa-miR-4423-5p
- hsa-miR-6825-5p
- hsa-miR-377-5p
- hsa-miR-4695-5p
- hsa-miR-6761-5p
- hsa-miR-2467-3p
- hsa-miR-1827
- hsa-miR-7855-5p
- hsa-miR-4667-5p
- hsa-miR-483-5p
- hsa-miR-765
